# GOBP_HEPARAN_SULFATE_PROTEOGLYCAN_CATABOLIC_PROCESS

Organism: Homo sapiens
Source: MSigDB 2026.2.Hs, GO biological process

heparan sulfate proteoglycan catabolic process

Members (12):
- GPC1 (glypican 1)
- GUSB (glucuronidase beta)
- HGSNAT (heparan-alpha-glucosaminide N-acetyltransferase)
- SGSH (N-sulfoglucosamine sulfohydrolase)
- HPSE2 (heparanase 2 (inactive))
- HPSE (heparanase)
- GNS (glucosamine (N-acetyl)-6-sulfatase)
- IDS (iduronate 2-sulfatase)
- IDUA (alpha-L-iduronidase)
- SULF1 (sulfatase 1)
- NAGLU (N-acetyl-alpha-glucosaminidase)
- SULF2 (sulfatase 2)

Exact source: GO:0030200
